# embryonic abdominal 4 neuromere

Organism: Drosophila melanogaster
Source: Alliance of Genome Resources curated wild-type expression

Any embryonic neuromere (FBbt:00052717) that is part of some abdominal segment 4 (FBbt:00000025).

Genes expressed here (1):
- Ubx (Ultrabithorax): (embryonic stage 14, immunohistochemistry) PMID:2575066

Identifier: FBbt:00001096
Parent terms: is a embryonic abdominal neuromere; part of embryonic abdominal segment 4
